Relations of Homo sapiens FBXL16 in MSigDB transcription factor motif sets, through Pathway Commons

FBXL16 has its expression controlled by PAX4; TCF3.